Organism: Homo sapiens
Source: Harmonizome dataset Rummagene Transcription Factor Associations 2026
Set type: transcription factor
Association: gene-transcription factor associations from automated text-mining of biomedical literature
Measurement: association by text-mining

Genes (39):
ABHD2, ACVRL1, ARAP3, BCL2, CAMK2A, CCL5, DLG5, DPEP1, DPYSL3, FLRT2, FUZ, GTPBP4, HNF4A, IGSF10, KANK1, KIF20B, LDLRAD4, MCTP1, MIA3, MITF, NAV3, OSBPL8, PTPRT, SCAI, SCRT2,
SOX14, SRGAP3, ST14, STC1, SULF1, TBX5, TGFB2, THY1, TIE1, TMEFF2, TNFAIP3, UNC5D, ZMYND8, ZRANB1

Set: PMC11541041-ab-24-0283-Supplementary-Table-6.pdf-5-SIX2_SIX2
Study: PMC11541041
